Organism: Xenopus tropicalis
Source: Gene Ontology annotations
Aspect: biological process
Evidence codes: IBA biological aspect of ancestor

Genes annotated directly (1):
- dffa (DNA fragmentation factor, 45kDa, alpha polypeptide): involved in, IBA

GO term: negative regulation of apoptotic DNA fragmentation
Any process that stops, prevents or reduces the frequency, rate or extent of apoptotic DNA fragmentation.
Identifier: GO:1902511
Synonyms: down regulation of apoptotic DNA fragmentation; down regulation of DNA catabolic process during apoptosis; down regulation of DNA catabolism during apoptosis; down regulation of DNA fragmentation involved in apoptotic nuclear change; down regulation of endonucleolytic DNA catabolic process involved in apoptosis; down-regulation of apoptotic DNA fragmentation
Parent terms: is a regulation of apoptotic DNA fragmentation; is a negative regulation of DNA catabolic process
Regulates: negatively regulates apoptotic DNA fragmentation
